Organism: Dictyostelium discoideum
Source: Gene Ontology annotations
Aspect: molecular function
Evidence codes: IEA electronic annotation

Genes annotated directly (1):
- DDB_G0287711 (hypothetical protein): enables, IEA

GO term: L-kynurenine:glyoxylate transaminase activity
Catalysis of the reaction: L-kynurenine + glyoxylate = 4-(2-aminophenyl)-2,4-dioxobutanoate + glycine.
Identifier: GO:0047315
Synonyms: kynurenine-glyoxylate aminotransferase activity; kynurenine-glyoxylate transaminase activity
Parent terms: is a transaminase activity
